Rothmund-Thomson syndrome type 1
Homo sapiens, GenCC gene-disease validity submissions

Identifier: MONDO:0016368

Genes (1):
- ANAPC1 (anaphase promoting complex subunit 1): limited (autosomal recessive, Ambry Genetics); moderate (autosomal recessive, Ambry Genetics); moderate (autosomal recessive, ClinGen) PMID:31303264; strong (autosomal recessive, Labcorp Genetics (formerly Invitae)) PMID:24807792 PMID:31303264; 3 more
